# rRNA base methylation

Organism: Xenopus tropicalis
Source: Gene Ontology annotations
Aspect: biological process
Evidence codes: IBA biological aspect of ancestor; IEA electronic annotation

The addition of a methyl group to an atom in the nucleoside base portion of a nucleotide residue in an rRNA molecule.

Genes annotated directly (3):
- emg1 (EMG1 N1-specific pseudouridine methyltransferase): acts upstream of or within, IEA | involved in, IBA
- fdxacb1 (ferredoxin-fold anticodon binding domain containing 1): acts upstream of or within, IEA | involved in, IBA
- nsun5 (NOP2/Sun RNA methyltransferase 5): acts upstream of or within, IEA | involved in, IBA

Genes annotated directly: involved in, IBA (4):
mettl15, mettl16, nop2, nsun6

Further genes annotated to more specific terms (1):
- bud23 (BUD23, rRNA methyltransferase and ribosome maturation factor)

Identifier: GO:0070475
Parent terms: is a rRNA methylation
Child terms with annotated genes: rRNA (guanine-N7)-methylation (1)
